# serine-type carboxypeptidase activity

Organism: Caenorhabditis elegans
Source: Gene Ontology annotations
Aspect: molecular function
Evidence codes: IBA biological aspect of ancestor; IEA electronic annotation

Catalysis of the hydrolysis of a single C-terminal amino acid residue from the C-terminus of a polypeptide chain by a catalytic mechanism that involves a catalytic triad consisting of a serine nucleophile that is activated by a proton relay involving an acidic residue (e.g. aspartate or glutamate) and a basic residue (usually histidine).

Genes annotated directly: enables, IEA; IBA (9):
- ctsa-1.1 (Serine carboxypeptidase ctsa-1.1)
- Y32F6A.5 (Retinoid-inducible serine carboxypeptidase)
- ctsa-4.2 (Carboxypeptidase)
- ctsa-3.2 (Serine carboxypeptidase ctsa-3.2)
- ctsa-4.1 (Serine carboxypeptidase ctsa-4.1)
- ctsa-1.2 (Serine carboxypeptidase ctsa-1.2)
- Y16B4A.2 (Carboxypeptidase)
- ctsa-3.1 (Serine carboxypeptidase ctsa-3.1)
- ctsa-2 (Carboxypeptidase)

Identifier: GO:0004185
Synonyms: serine carboxypeptidase activity
Parent terms: is a carboxypeptidase activity; is a serine-type exopeptidase activity
